heme biosynthetic process
Arabidopsis thaliana, Gene Ontology annotations

The chemical reactions and pathways resulting in the formation of heme, any compound of iron complexed in a porphyrin (tetrapyrrole) ring, from less complex precursors.

Identifier: GO:0006783
Synonyms: haem biosynthesis; haem biosynthetic process; heme anabolism; heme biosynthesis; heme formation; heme synthesis
Parent terms: is a porphyrin-containing compound biosynthetic process; is a heme metabolic process; is a pigment biosynthetic process
Child terms with annotated genes: heme A biosynthetic process (2); siroheme biosynthetic process (2)
Aspect: biological process
Evidence codes: IBA biological aspect of ancestor; IEA electronic annotation; IMP mutant phenotype

Genes annotated directly (7):
- COX10 (cytochrome c oxidase 10): involved in, IEA
- HEMA1 (Glutamyl-tRNA reductase family protein): acts upstream of or within, IMP PMID:10631248 | involved in, IBA
- LIN2 (Coproporphyrinogen III oxidase): involved in, IBA; IEA
- FC2: involved in, IMP PMID:24329537; IEA; IBA
- PIL5 (phytochrome interacting factor 3-like 5): acts upstream of or within, IMP PMID:18591656
- FC1: acts upstream of or within, IMP PMID:17416636 | involved in, IEA; IBA
- HEMA2 (Glutamyl-tRNA reductase family protein): acts upstream of or within, IMP PMID:17416636 | involved in, IBA

Genes annotated directly: involved in, IBA (4):
- HEMA3 (Glutamyl-tRNA reductase family protein)
- HEMB1 (Aldolase superfamily protein)
- hemb2 (Aldolase superfamily protein)
- HEMC (hydroxymethylbilane synthase)

Further genes annotated to more specific terms (3):
- COX15 (cytochrome c oxidase 15)
- SIRB (sirohydrochlorin ferrochelatase B)
- UPM1 (urophorphyrin methylase 1)
